Organism: Homo sapiens
Source: DSigDB
Evidence: ChEMBL activity

Targets (1):
- ALDH1A1 (aldehyde dehydrogenase 1 family member A1): Potency 11220.2 nM

Compound: SODIUM NITRITE
